Cell type: Limb cells, Kidney
Species: Homo sapiens
Database: singleCellBase
Papers: Single cell transcriptomics identifies focal segmental glomerulosclerosis remission endothelial biomarker
Tissue: Kidney

Markers, PMID 32107344 (1):
- MMP7 (matrix metallopeptidase 7)
